Organism: Mus musculus
Source: miEAA, miRWalk GO mature

microRNAs (3):
- mmu-miR-223-3p
- mmu-miR-181a-5p
- mmu-miR-15a-5p

microRNA set: GO0034452 dynactin binding
